SOX2-18555785-MESC-mouse
Mus musculus (genes given as human orthologs), Harmonizome dataset ChEA Transcription Factor Binding Site Profiles

Study: PMID:18555785
Set type: transcription factor binding site profile
Association: gene-transcription factor binding site profile associations from low-throughput or high-throughput transcription factor functional studies
Measurement: association by data aggregation

Genes (470):
ABCG1 ABL1 ACOT1 ACP6 ADAM15 ADGRA2 ADIPOR2 ADRM1 AGFG2 AGPAT5 AK3 AKAP1 AKAP19 ALG8 AMACR ANAPC5 ANKLE2 ANO6 AP2M1 AP3S1 AP4M1 APTX AQP11 AQP3 ARHGAP12
ARIH1 ARL6IP5 ASXL1 ATG10 ATG12 ATG14 ATP5PB AURKB B4GALT6 BANP BASP1 BBS2 BDH2 BFSP1 BMERB1 BMF BRCA1 BRINP2 BSDC1 BTN2A2 C2CD5 C3orf62 C9orf152 C9orf40 CALM3
CAPRIN1 CASQ2 CCDC174 CCDC60 CCKAR CCN1 CCN2 CCN4 CCNC CD109 CD300LG CD38 CDCA5 CDIN1 CDR2 CELF3 CENPL CEP120 CEP170B CHD7 CIT CITED2 CLDN4 CLDN5 CLIP3
CLK1 CNOT10 CNOT9 COBL COL4A2 COX8BP CPSF4L CRIP2 CRIPTO CSNK1G2 CSTF3 CTNNB1 CTSA CXXC1 DALRD3 DARS2 DBF4 DEFB1 DHX40 DHX8 DIDO1 DLL4 DMRTA2 DMTN DNAAF3
DNAI7 DNAJB4 DPAGT1 DPPA3 DPYS DPYSL4 DUS1L DUSP1 DYNC1I2 DYNLL1 EBF3 EBI3 ECD ECT2 EFNA4 EFNB3 EFS EMSY ENC1 ENSA EPB41L4A ERRFI1 ESAM ETFRF1 ETV1
ETV6 EYA1 FAH FAM149B1 FBXL12 FBXL19 FBXW10 FDFT1 FKTN FOS FOXR2 FRAT2 FUBP1 FUNDC1 FZD2 G2E3 GAD2 GADD45A GADD45B GADD45G GDF5 GID8 GJA1 GJC1 GLOD5
GLS GMNN GNG8 GPX4 GRAP2 GRHL2 GRIK3 GRPEL2 GSK3A GSTA4 GSTM2 GTF3C6 GZF1 H1-1 H1-2 H1-5 H2AC11 H2AX H2BC3 H3C1 H4C11 HBP1 HDAC9 HEATR3 HELB
HMGB1 HMMR HNRNPAB HNRNPU HOXB1 HOXB13 HRH2 HS3ST3B1 HS6ST2 HSPB6 ID2 IFITM2 IL17RD IL25 IL6ST INSL3 INSM1 JAM2 JARID2 JKAMP JUNB KAT7 KCNH8 KCNN2 KIFC3
KLF16 KLF2 KLF7 KLHL24 KLHL34 KLHL5 L3HYPDH LAMA1 LDHB LEFTY1 LEFTY2 LEO1 LGI2 LGR4 LGR6 LLGL1 LPP LRRC2 LRRTM3 LY6E MACROH2A2 MAD2L1 MATCAP1 MBD3 MCM7
MDC1 MDK MEX3A MIB2 MIDN MKRN1 MME MOAP1 MOBP MOGAT1 MPP2 MREG MRM2 MRPL36 MRPS23 MSH6 MTF2 MTMR12 MUC1 MYBL1 MYBPH MYCL MYCN MYO10 MYO1B
MYO1E MYT1 NANOG NBR1 NDUFA7 NDUFAF3 NDUFB4 NDUFS6 NECTIN3 NEDD4 NEURL2 NEUROG1 NID2 NOAZFP NOTCH1 NOTUM NR2C2AP NRARP NTMT1 NUDT1 NUPR2 OAZ1 OS9 OVCA2 P2RX3
PAFAH2 PDE12 PDGFA PDLIM1 PDLIM5 PER2 PFKFB3 PHC1 PHTF2 PIGZ PIK3R3 PIN4 PIPOX PKIA PLA2G1B PLCXD1 PLEKHA1 PLSCR1 POLB POLDIP3 POLR1F POLR2J POLR3E PORCN POU5F1
PPDPF PPP1R16B PPP1R7 PRKCQ PRMT8 PSMD8 PTMA PTPRZ1 RASSF1 RAVER1 RAX RBBP7 RBM41 RBMX RBMXL2 REEP3 REEP5 RERG RFC3 RFX2 RFX4 RHBDD2 RHOF RIF1 RIIAD1
RLIM RNASE11 RNF182 RPL18 RPL21 RPS19 RPS21 RPS26 RPS9 RRM2 RSBN1 S1PR2 SACS SALL1 SALL4 SASH1 SAXO6 SCGB3A1 SCUBE3 SEC24D SESN3 SETX SF3A2 SFPQ SFXN1
SH2D4B SHE SHF SHLD2 SHROOM3 SINHCAF SKOR1 SLC15A1 SLC16A6 SLC1A5 SLC25A1 SLC25A36 SLC29A2 SLC38A4 SLC39A10 SLC39A14 SLC39A8 SLC5A11 SLCO4C1 SLCO5A1 SMCR8 SMUG1 SNAPC3 SNCG SNX10
SNX11 SOCS3 SP3 SPHK2 SPINDOC SPMAP1 SPP1 SPRED1 SRGAP3 SRRM4 SRSF6 SRSF7 SSR2 SSRP1 STAG1 STEAP2 STK35 STK38 STMN1 SULF2 SUMO2 SUPT6H TCEA1 TCF7 TEDC1
TEK TFPI THBS2 THOC1 TIA1 TIMM21 TIMP4 TMED4 TMEM135 TMEM154 TOP3A TOP3B TOR1A TP53BP1 TPD52 TRH TRIM28 TRIM44 TRIM8 TSSK3 TTC23 TTC39B TTF1 TTL TTLL5
TUBB TUBB2B TXLNG UBA3 UBALD2 UBB UBE2N UBL5 UBN2 UCK2 UHRF2 UPP1 USP5 VEGFC VGF VPS28 VRTN WASHC4 WDR77 WIPI2 WRAP53 XRCC5 YLPM1 ZBTB40 ZBTB44
ZBTB45 ZCCHC14 ZFP36L1 ZFP64 ZFP90 ZFPL1 ZNF182 ZNF205 ZNF207 ZNF428 ZNF48 ZNF496 ZNF560 ZNF646 ZNF668 ZNF704 ZNF8 ZSCAN10 ZSCAN2 ZW10
